# ZNF90 (zinc finger protein 90)

Organism: Homo sapiens
Source: ChEA3 tissue library, all tissues
Content: genes co-expressed with the factor in samples of this tissue

Co-expressed genes (300):
SNX22, TSSK1A, HYPK, RPL17-C18orf32, RPL36A-HNRNPH2, AC016708.2, ATG10, MRPS17, MMACHC, RPL39L, GTF2H5, RP11-325P15.1, HMGB1P21, RPLP0P2, NES, LDHBP1, CTC-260F20.3, NANOG, AC018738.2, HMGB1P8, RPL34, RP11-611O2.2, LSM3, TXNDC17, RPL26L1,
ELOC, ZNF208, SLIRP, ATP6V1C2, ZFP42, RPS28, ANKRD19P, C17orf75, TMA7, C2orf92, P2RX5-TAX1BP3, RP11-486A14.1, SNRPF, MIXL1, BOLA2, RPL15P2, DDTL, KNOP1, PRICKLE4, TSLIG1, AC098828.3, POLR3K, PDE4C, RP11-307A17.2, AC006386.1,
AC012005.1, AC107983.4, PTCD1, RBX1, ABHD12B, CHRNA10, METTL2A, HMGB1P5, NACA4P, MICOS10, RP4-765C7.2, LSM5, XPNPEP3, CEACAM22P, PHAX, RPL37AP1, ZBTB8B, PDZD7, PCDHB1, SEPTIN7P2, ATP5MG, MIX23, NDUFB4, LRRC69, TTF1,
TERF1, TCF23, AC008834.2, EEF1E1, RPS29, RPS27L, ZNF793, RPL22L1, L1TD1, RP11-553P9.1, CENATAC, RP11-435I10.4, RPS26, TPRKB, SNRPG, CHURC1-FNTB, ZNF826P, GINS4, RP11-457M11.6, MPLKIP, LSM8, TMEM266, AC074019.2, TMEM258, RPL3P2,
FAM221A, ZNF684, LETM2, CTC-539A10.7, ZBTB8A, MRPL47, METTL5, UQCRQ, NDUFB6, COX17, CMB9-22P13.1, PSMA2, AC156455.2, CRIPTO3, USHBP1, MRPL13, MRPS33, CA5A, COMMD6, GEMIN6, COX16, TIMM8B, TERB1, UQCR10, DNAAF10,
SSBP1, PCLAF, NDUFC2-KCTD14, SNRPB2, RPLP1, RP11-153I24.5, RP11-7F17.1, E2F3P2, ZNF347, SEM1, SNRNP35, RNASEK-C17orf49, SHOX, EIF5AL1, ZNF527, APOBEC3D, SERF1A, CTD-2521M24.4, RPS23, ZNF850, CCDC150, LRTOMT, RP11-286N22.8, RP11-745O10.4, RP4-796I17.5,
MTFMT, ZSWIM7, COXFA4, ZNF665, SS18L2, ZNF716, ZC3H8, INGX, AC110926.4, RP11-621K7.1, SNRPD1, DMC1, TBXA2R, HELLS, TRIM73, RPL21, RP11-691N7.6, RP11-51O6.1, SAG, ZNF121, NDUFA6, GLB1L3, CASP6, FAM124A, ZNF556,
ZNF788P, ZNF99, SRRM1, TAF8, EFCAB11, CRIPTO, HERC2P5, HERC2P8, ATP5PF, CDKAL1, FRMPD1, CATSPERG, HIKESHI, TSLIG3C, KIAA1210, VASH2, SLC25A16, RP11-1099M24.7, CHRNB4, ZNF487, MRPS18C, PGM5P2, STPG1, ZNF101, RP11-1035H13.3,
CTC-543D15.1, RP11-215A21.2, AC019181.3, SRP19, RP11-805L22.2, ZNG1E, ALG14, SMIM26, RPS19P1, LYRM4, MRPL42, C5AR2, MORN3, AC016739.2, RP11-1016B18.1, RPL10P14, TBCA, MRPS23, AS3MT, OLA1P3, POMP, CATIP, POLR3G, TMA16, ABHD18,
TRIML2, PAAF1, RBIS, TET1, ZNF814, SLC14A2, RPL35A, METTL2B, RPP30, UTP11, C1orf167, RP11-345J4.5, MRPL48, NOL9, MARVELD3, DHODH, ZNF891, CTD-2542C24.2, RPL3P7, OPRD1, CENPW, ZNF688, MRPL57, CNR2, COPS7A,
BCL2L15, TMC7, UBL5, BNIP3P28, DHFR2, RPP14, DNMT3A, ZNF320, RP11-64K12.1, RPS12P26, CYP3A43, IDO2, TIMM50, CFAP97D1, ZNF383, RP11-288E14.2, SPRYD4, RPL24P8, IFT22, RP11-566K19.12, CNIH4, EIF4E, SPCS1, MRPL33, NOP10,
SKA1, MYO15A, NR6A1, AC005251.3, EXOSC7, YWHAQP5, ZIK1P1, GAPDHP72, ANKRD18CP, ROMO1, SERF1B, ZNF605, DPPA4, FMC1, GJC1, USP44, EXOSC8, ZNF8, RP4-612B15.2, TMEM192, ZNHIT3, CHAF1B, ZNF714, TMIGD2, IZUMO2
